# stage, pancreatic cancer

Organism: Homo sapiens
Source: DisGeNET, all sources
Class: Neoplastic Process

Score below 0.1, mostly text-mined (18):
- GPC1 (glypican 1)
- CX3CR1 (C-X3-C motif chemokine receptor 1)
- EGFR (epidermal growth factor receptor)
- EPHB2 (EPH receptor B2)
- KRAS (KRas proto-oncogene, GTPase)
- PIK3CA (phosphatidylinositol-4,5-bisphosphate 3-kinase catalytic subunit alpha)
- PIK3CB (phosphatidylinositol-4,5-bisphosphate 3-kinase catalytic subunit beta)
- PIK3CD (phosphatidylinositol-4,5-bisphosphate 3-kinase catalytic subunit delta)
- PIK3CG (phosphatidylinositol-4,5-bisphosphate 3-kinase catalytic subunit gamma)
- MAPK1 (mitogen-activated protein kinase 1)
- CXCL12 (C-X-C motif chemokine ligand 12)
- SLC2A1 (solute carrier family 2 member 1)
- KLF10 (KLF transcription factor 10)
- CEMIP (cell migration inducing hyaluronidase 1)
- CD276 (CD276 molecule)
- ANXA8 (annexin A8)
- ANXA8L1 (annexin A8 like 1)
- MIR1290 (microRNA 1290)

UMLS: C0280222
